Organism: Danio rerio
Source: Alliance of Genome Resources curated wild-type expression
Aspect: zebrafish anatomy

Genes expressed here (9):
- cbsb (cystathionine beta-synthase b): (Blastula:30%-epiboly, RNA in situ)
- chrd (chordin): (Gastrula:50%-epiboly, RNA in situ) PMID:17906624; (Gastrula:50%-epiboly, RNA in situ) PMID:18246063; 12 more
- fgf17 (fibroblast growth factor 17): (Blastula:Sphere, RNA in situ)
- frzb (frizzled related protein): (Blastula:30%-epiboly, RNA in situ); (Blastula:Sphere, RNA in situ); 1 more
- gsc (goosecoid): (Blastula:30%-epiboly, RNA in situ) PMID:23987510; (Blastula:30%-epiboly, RNA in situ) PMID:9007236; 9 more
- ndr1 (nodal-related 1): (Blastula:Dome, RNA in situ) PMID:23364330
- shha (sonic hedgehog signaling molecule a): (Gastrula:Shield, RNA in situ) PMID:17318658; (Gastrula:Shield, RNA in situ) PMID:16569702
- tbxta (T-box transcription factor Ta): (Gastrula:Shield, RNA in situ) PMID:15703282
- wu:fq25c12: (Blastula:30%-epiboly, RNA in situ)

Structure: presumptive dorsal mesoderm
Portion of presumptive mesoderm fated to become dorsal mesoderm. Determined by fate mapping.
Identifier: ZFA:0000265
Parent terms: is a presumptive mesoderm
